TDZD-8
Homo sapiens, Probes & Drugs

Targets (10):
- FFP: biochemical pActivity 6.85
- CDK1 (cyclin dependent kinase 1): biochemical pActivity 5.0
- CCNB3 (cyclin B3): biochemical pActivity 5.0
- REP: biochemical pActivity 6.26
- GSK3B (glycogen synthase kinase 3 beta): inhibitor; covalent; biochemical pActivity 5.85; cellular pActivity 5.85
- CCNB2 (cyclin B2): biochemical pActivity 5.0
- GSK3A (glycogen synthase kinase 3 alpha): biochemical pActivity 5.43
- CCNB1 (cyclin B1): biochemical pActivity 5.0
- FBA1: covalent
- RORC (RAR related orphan receptor C): biochemical pActivity 5.35
